# p granule

Organism: Homo sapiens
Source: Harmonizome dataset COMPARTMENTS Curated Protein Localization Evidence Scores
Set type: cellular component
Association: protein-cellular component associations by integrating evidence from manual literature curation
Measurement: association by literature curation

A small cytoplasmic, non-membranous RNA/protein complex aggregates in the primordial germ cells of many higher eukaryotes. (Gene Ontology, GO_0043186)

Genes (14):
CARHSP1, PIWIL1, PIWIL2, PIWIL4, HENMT1, TDRD5, ASZ1, TDRD1, TDRD9, TDRKH, DDX4, MAEL, TDRD7, TDRD6
